Organism: Homo sapiens
Source: GenCC gene-disease validity submissions

Genes (1):
- BMP2 (bone morphogenetic protein 2): strong (autosomal dominant, Labcorp Genetics (formerly Invitae)) PMID:28726809 PMID:29198724; strong (autosomal dominant, G2P); strong (autosomal dominant, PanelApp Australia) PMID:29198724

Disease: short stature, facial dysmorphism, and skeletal anomalies with or without cardiac anomalies 1
Identifier: MONDO:0100297
